# glycogen storage disease IXa1

Organism: Homo sapiens
Source: Alliance of Genome Resources disease annotations
Evidence codes: IAGP association of genotype and phenotype; IEA electronic annotation

A glycogen storage disease IX characterized by hepatomegaly, growth retardation, elevation of glutamate-pyruvate transaminase and glutamate-oxaloacetate transaminase, hypercholesterolemia, hypertriglyceridemia, and fasting hyperketosis, but symptoms gradually disappear with age, that has material basis in X-linked inheritance of mutation in the PHKA2 gene on chromosome Xp22.

Associated genes (1):
- PHKA2 (phosphorylase kinase regulatory subunit alpha 2): implicated, IAGP PMID:28283841; IAGP PMID:28627441; IAGP PMID:8733134; 1 more | implicated via orthology, IEA based on Phka2 (Rno)

Identifier: DOID:0111042
Synonyms: glycogenosis type 9A; glycogenosis type IXa; glycogen storage disease type 9A; glycogen storage disease type IXa; GSD9A; GSD type 9A
Parent terms: is a glycogen storage disease IX; is a X-linked recessive disease
